Organism: Homo sapiens
Source: miEAA, miRPathDB GO Molecular function mature

microRNAs (3):
hsa-miR-34a-5p, hsa-miR-145-5p, hsa-miR-5585-3p

microRNA set: alcohol dehydrogenase (NADP+) activity
